# cellular response to cold

Organism: Escherichia coli K-12
Source: Gene Ontology annotations
Aspect: biological process
Evidence codes: IEA electronic annotation; IEP expression pattern; IMP mutant phenotype

Any process that results in a change in state or activity of a cell (in terms of movement, secretion, enzyme production, gene expression, etc.) as a result of a cold stimulus, a temperature stimulus below the optimal temperature for that organism.

Genes annotated directly (5):
- deaD (ATP-dependent RNA helicase DeaD): acts upstream of or within, IMP PMID:20484467; IEP PMID:8552679; IMP PMID:8552679 | involved in, IEA
- hscA: acts upstream of or within, IEP PMID:7665466
- otsA (trehalose-6-phosphate synthase): involved in, IEP PMID:12105274; IMP PMID:12105274
- otsB (trehalose-6-phosphate phosphatase): involved in, IEP PMID:12105274; IMP PMID:12105274
- ves (HutD family protein Ves): acts upstream of or within, IEP PMID:11873911

Identifier: GO:0070417
Synonyms: cellular response to cold stress
Parent terms: is a response to cold; is a cellular response to stress
